Organism: Dictyostelium discoideum
Source: Gene Ontology annotations
Aspect: biological process
Evidence codes: IBA biological aspect of ancestor

Genes annotated directly: involved in, IBA (5):
- bcs1lA (mitochondrial ATPase)
- bcs1lB (mitochondrial ATPase)
- DDB_G0286765 (AAA ATPase domain-containing protein)
- oxaA (hypothetical protein)
- oxaB (hypothetical protein)

GO term: protein insertion into mitochondrial inner membrane from matrix
The process in which a protein is incorporated into the mitochondrial inner membrane from the matrix side. This includes membrane insertion of newly synthesized mitochondrially-encoded proteins, and insertion of nuclear-encoded proteins after their import into the mitochondrial matrix.
Identifier: GO:0032979
Synonyms: insertion of proteins into the mitochondrial membrane from the inner side; protein insertion into mitochondrial inner membrane from matrix side; protein insertion into mitochondrial membrane from inner side
Parent terms: is a inner mitochondrial membrane organization; is a protein insertion into mitochondrial membrane
